Organism: Rattus norvegicus
Source: miEAA, GO Annotations indirect mature

microRNAs (1):
- rno-miR-21-5p

microRNA set: positive regulation of toll-like receptor 3 signaling pathway (GO:0034141)
